TRMT9B (Homo sapiens): relations recorded in curated interaction databases

TRMT9B interacts with HNRNPL (BioGRID) [PMID 28611215]; RPS6KA3 (IntAct/BioGRID) [PMID 26186194, 28514442]; RUFY3 (IntAct/BioGRID) [PMID 26186194, 28514442, 33961781]; TRMO (BioGRID) [PMID 33961781]; TTC19 (BioGRID) [PMID 26186194]; ZDHHC17 (BioGRID) [PMID 26186194].